# regulation of MAPK cascade

Organism: Sus scrofa
Source: Gene Ontology annotations
Aspect: biological process
Further genes annotated only to more specific terms: 335
Evidence codes: IBA biological aspect of ancestor; IEA electronic annotation

Any process that modulates the frequency, rate or extent of signal transduction mediated by the MAP kinase (MAPK) cascade.

Genes annotated directly: involved in, IBA (16):
- CLNS1A (chloride nucleotide-sensitive channel 1A)
- CSF1R (colony stimulating factor 1 receptor)
- GRAP (GRB2 related adaptor protein)
- GRAP2 (GRB2 related adaptor protein 2)
- KDR (kinase insert domain receptor)
- MAP4K4 (mitogen-activated protein kinase kinase kinase kinase 4)
- MINK1 (misshapen like kinase 1)
- PAK2 (p21 (RAC1) activated kinase 2)
- PAK6 (p21 (RAC1) activated kinase 6)
- SLA2 (Src like adaptor 2)
- STK3 (serine/threonine kinase 3)
- STK4 (serine/threonine kinase 4)
- STK40 (serine/threonine kinase 40)
- TAOK2 (TAO kinase 2)
- TAOK3 (TAO kinase 3)
- TNIK (TRAF2 and NCK interacting kinase)

Genes annotated directly: involved in, IEA (14):
ATP6AP2 BMP4 CD24 HRH4 LBH NPFFR2 PHLPP1 REN SHOC2 TAB1 TAB2 TAB3 TRAF2 VRK2

Identifier: GO:0043408
Synonyms: regulation of MAP kinase cascade; regulation of MAP kinase kinase kinase cascade; regulation of MAPKKK cascade; regulation of mitogen activated protein kinase cascade; regulation of mitogen activated protein kinase kinase kinase cascade; regulation of mitogen-activated protein kinase cascade
Parent terms: is a regulation of intracellular signal transduction
Regulates: regulates MAPK cascade
Child terms with annotated genes: regulation of stress-activated MAPK cascade (18); negative regulation of MAPK cascade (78); positive regulation of MAPK cascade (245); regulation of JNK cascade (83); regulation of ERK1 and ERK2 cascade (161); regulation of ERK5 cascade (2); regulation of p38MAPK cascade (22)
